GSK852
Homo sapiens, Probes & Drugs

Targets (4):
- BRD2 (bromodomain containing 2): inhibitor; biochemical pActivity 6.8
- BRD3 (bromodomain containing 3): biochemical pActivity 6.8
- BRD4 (bromodomain containing 4): inhibitor; biochemical pActivity 7.25
- BRDT (bromodomain testis associated): inhibitor; biochemical pActivity 6.8
